Cell type: MGE_251, allen brain
Species: Homo sapiens
Database: Human Reference Atlas ASCT+B tables
Located in: cerebral cortex
Organ: allen brain
References: Siletti, Kimberly et al. 2022. "Transcriptomic diversity of cell types across the adult human brain." bioRxiv. https://doi.org/10.1101/2022.10.12.511898; https://doi.org/10.1101/2022.10.12.511898

Gene markers (4):
- ADGRG6 (adhesion G protein-coupled receptor G6)
- RELN (reelin)
- RP11-387P12.1
- SST (somatostatin)
